Organism: Danio rerio
Source: Gene Ontology annotations
Aspect: biological process
Evidence codes: IMP mutant phenotype

Genes annotated directly (6):
- rbm24a (RNA binding motif protein 24a): acts upstream of or within, IMP PMID:33036919
- gfi1ab (growth factor independent 1A transcription repressor b): acts upstream of or within, IMP PMID:32814237
- mib1 (MIB E3 ubiquitin protein ligase 1): acts upstream of or within, IMP PMID:9806913
- pcdh15a (protocadherin-related 15a): acts upstream of or within, IMP PMID:10526320
- myo7aa (myosin VIIAa): acts upstream of or within, IMP PMID:10526320
- tomt (transmembrane O-methyltransferase): acts upstream of or within, IMP PMID:10526320

Further genes annotated to more specific terms (48):
mcoln1b neurod1 clrn2 dlx4b dlx3b grxcr1a irx4a slc4a2b smpx otofb slc33a2 pax5 dcdc2b abcb6a myo6b cops5 pacsin1b wars1 lrp5 jag1b slc44a4 atp6v0d1 prox1a pdzd7b atp11a
stat3 myo6a lhfpl5b s1pr2 ush1ga gmds mcoln1a trrap fgf3 ush1c pho atoh1a foxj1b dctn2 cdh2 hcn1 lmx1bb slc26a2 irf7 ybx1 insm1a tmem132e gpr156

GO term: hair cell differentiation
The process in which a relatively unspecialized cell acquires specialized features of a hair cell.
Identifier: GO:0035315
Parent terms: is a epidermal cell differentiation; is a neuron differentiation
Child terms with annotated genes: inner ear auditory receptor cell differentiation (19); neuromast hair cell differentiation (28); vestibular receptor cell differentiation (3)
